Set: NOS1AP
Species: Homo sapiens
Database: Enrichr library BioPlex 2017
Set type: proteins that physically interact with the named protein or belong to its complex
Resource: http://bioplex.hms.harvard.edu/

Genes (17):
AKAP17A, AP2M1, CAMKV, DDX41, EAF1, GPR156, MDK, NKAP, NKAPD1, OIP5, PIP4K2A, PLK1, PNN, RHEX, SREK1IP1, TRPC4AP, ZCCHC17
